Organism: Homo sapiens
Source: Enrichr library BioPlex 2017
Set type: proteins that physically interact with the named protein or belong to its complex
Resource: http://bioplex.hms.harvard.edu/

Genes (11):
- RBM8A (RNA binding motif protein 8A)
- CDA (cytidine deaminase)
- GTF2E2 (general transcription factor IIE subunit 2)
- CASC3 (CASC3 exon junction complex subunit)
- MAD2L1BP (MAD2L1 binding protein)
- RPS16 (ribosomal protein S16)
- DCAF5 (DDB1 and CUL4 associated factor 5)
- MAGOH (mago homolog, exon junction complex subunit)
- CDKN2C (cyclin dependent kinase inhibitor 2C)
- MAD2L1 (mitotic arrest deficient 2 like 1)
- FGB (fibrinogen beta chain)

Gene set: WIBG
